Organism: Homo sapiens
Source: ChEA3 tissue library, innate immunity
Content: genes co-expressed with the factor in samples of this tissue

Co-expressed genes (300):
FOSB ZFP36 PER1 NR4A1 KLF4 NRARP TAMALIN ZNF331 CSRNP1 BHLHE40 KLF10 CHMP1B GZF1 FOS OXCT2P1 RGS1 AMPD2 DUSP1 FOSL2 GALR2 CCNL1 MCL1 ENHO PHACTR1 JOSD1
NDEL1 AIFM3 IER2 CHMP4BP1 FBXW4P1 AC104650.1 LTB4R2 SNAI1 RP13-228J13.6 MS4A4E PRMT2IP HSPE1P26 STK17B CXCR4 RP13-228J13.8 VIPR1 JUNB CASP9 CASQ1 ERMN RGS17P1 CHD1 SIGLEC20P RP1-99E18.2 CFAP144P2
CLK1 RASGRP2 NLRP3 RP11-9M16.3 GPR183 TENT4B RELT MPP7 MKNK2 RARA C17orf107 MNT RP11-253I19.4 SYAP1 PRDX3P1 MSLN HACD4 CIDEB KLF2 HMGN1P3 RP1-229K20.5 TAGAP TOB1 MAML3 RP11-427P5.3
TSPOAP1 RP11-271K11.1 DENND1A MYADM KLF6 TRMT6 ATP5MC1P1 RASSF5 MIDN CD1D CH507-42P11.8 CNTF CASKP1 MYLIP RBM39 SIK1 AREG NANOGP4 PLEKHG2 RPL32P1 EEIG2 CLEC12B GNA13 AC092881.1 HIC1
UPK3A STX11 CHRM4 RGS2 RASGRP4 NFKBIZ C11orf21 ATXN7 RP11-168J18.6 RASD2 ARL4A JMJD1C USP32P3 HBEGF AC125232.1 PDE2A MAP4K1 MYO15B CCNH RP13-15M17.1 TIPARP OXSR1 TCEA3 HLA-DPA2 RP11-437B10.1
ARL4C SH2B3 PIGA PRMT9 TAS1R1 FLT3 HOXA5 ZNF503 TNRC18P1 SLC24A4 OTUD1 DDIT3 EZR NR4A3 PDE4B ID2 GABARAPL1 NBPF10 FBXO33 CD244 AKAP13 MRPL37P1 COL6A4P2 USP3 GADD45B
SIGLEC22P PLEKHM1P1 SPOPL UTF1 CYSLTR2 TLR3 JMJD6 PAK1 RP11-18B3.3 ZNF628 TES RPLP1P13 BICD1P1 RAVER2 KLF3 LTB4R PADI6 APAF1 GARIN4 ICAM3 CAPN3 TENT5C RPL9P29 ARHGEF6 PLB1
AC006195.2 UVRAG RNF138 C1orf162 LRRC70 PLCB2 MTCO1P42 SLC4A3 USP32P2 TOP1MT MICAL2 CFP TSPAN32 CELA2B ELOCP19 CCDC88B KLHL15 NFATC2 CYP2S1 PTGER4 CCSER1 CD55 RP13-228J13.10 SIRAL2 PLCL2
SPNS3 EEF1DP3 RP11-613F22.6 DISC1 MOAP1 RP11-95I19.1 AC018867.1 KBTBD8 CSF3R SMG1P2 FBXW7 BORCS5 SIRT1 RHOB RP13-128O4.3 ZXDC RP11-631M6.3 GALNT3 LEKR1 EIF2AK4 RPL23AP66 HNRNPA1P49 REC8 NXT1 AKNA
CD69 PARVG ZNF467 HLA-DPB2 LIMD2 LILRA1 DNAH1 ZNF394 HMGB3P4 CTD-2207O23.3 ZNF800 LRP5L VENTX U2AF1 TRABD ZNF469 PRDM1 MAP3K8 TULP2 C5orf58 SLC10A2 RBM38 TLE3 IFRD1 AC112497.1
MTND3P23 RP11-484L7.2 COTL1 SYTL1 OR2B11 NOD2 NDUFB5P2 MSL2 PHGR1 RGL4 HES1 FAM53C WDFY2 RIN3 PTPN18 OXCT2 VSIR JUND ACRBP HSPE1P18 AC008984.7 RHOXF1 ARPC4-TTLL3 NFIL3 NBPF26
TET2 PDE4D ELMO1 NUP210 FRAT1 KRT8P41 RP11-810P12.1 MTND4P15 RRN3P2 LGALS2 PELI2 RP11-289A15.1 CIITA ARHGEF1 ARRDC1 HAPSTR1 MXD1 MAFF ATG2A CRIP3 SGK1 KLF11 TMC8 TUBB1 JAML

Transcription factor: NR4A2 (nuclear receptor subfamily 4 group A member 2)
